Organism: Caenorhabditis elegans
Source: WormEnrichr library GO Cellular Component AutoRIF
Set type: genes linked to the term through PubMed papers that mention both

Genes (28):
age-1, air-2, akt-1, ccep-290, cdk-1, ced-9, daf-16, daf-18, him-14, ife-2, ima-1, ima-2, ima-3, kap-1, lin-41, mdf-1, mdf-2, mel-28, mix-1, msh-5, npp-16, pie-1, rad-51, san-1, smc-4,
spd-5, spe-6, tank-1

Gene set: condensed chromosome (GO:0000793)
